positive regulation of neutrophil mediated killing of fungus (GO:0070965)
Homo sapiens, miEAA, GO Annotations indirect mature

microRNAs (3):
hsa-miR-30a-5p, hsa-miR-7-5p, hsa-miR-1-3p
